Organism: Homo sapiens
Source: miEAA, miRWalk GO mature

microRNAs (60):
hsa-let-7a-5p hsa-let-7b-5p hsa-miR-101-3p hsa-miR-106b-5p hsa-miR-124-3p hsa-miR-125a-5p hsa-miR-125b-5p hsa-miR-1307-3p hsa-miR-130b-3p hsa-miR-141-3p hsa-miR-142-3p hsa-miR-146a-5p hsa-miR-148b-3p hsa-miR-149-5p hsa-miR-155-5p hsa-miR-15a-5p hsa-miR-16-5p hsa-miR-17-5p hsa-miR-182-5p hsa-miR-183-5p hsa-miR-186-5p hsa-miR-18a-5p hsa-miR-190a-5p hsa-miR-192-5p hsa-miR-193b-3p
hsa-miR-196b-5p hsa-miR-19b-3p hsa-miR-205-5p hsa-miR-21-5p hsa-miR-219a-5p hsa-miR-22-3p hsa-miR-24-3p hsa-miR-26b-5p hsa-miR-29c-3p hsa-miR-30a-5p hsa-miR-32-5p hsa-miR-320a-3p hsa-miR-320b hsa-miR-324-3p hsa-miR-324-5p hsa-miR-326 hsa-miR-331-3p hsa-miR-335-5p hsa-miR-33a-5p hsa-miR-340-5p hsa-miR-342-3p hsa-miR-375-3p hsa-miR-421 hsa-miR-423-3p hsa-miR-424-5p
hsa-miR-484 hsa-miR-494-3p hsa-miR-532-3p hsa-miR-590-3p hsa-miR-615-3p hsa-miR-877-3p hsa-miR-877-5p hsa-miR-93-5p hsa-miR-96-5p hsa-miR-98-5p

microRNA set: GO0007623 circadian rhythm
